PMC8567138-Table 2.xlsx-Sheet1-IGFBP3 AND IGFBP7 NOT IGFBP5 NR4A2
Homo sapiens, Enrichr library Rummagene transcription factors

Study: PMC8567138
Set type: gene sets mined from supplementary tables of open-access papers
Resource: https://rummagene.com/

Genes (15):
ALKAL1, CCDC74A, CCDC74B, CTSL, CTSV, FCGR3A, FCGR3B, IGFBP5, ITGB5, LAMP5, MATN3, SERPINH1, SHISA2, SUGCT, VAT1
